RNA polymerase III complex
Candida tropicalis MYA-3404, Gene Ontology annotations

RNA polymerase III, one of three nuclear DNA-directed RNA polymerases found in all eukaryotes, is a multisubunit complex; typically it produces 5S rRNA, tRNAs and some of the small nuclear RNAs. Two large subunits comprise the most conserved portion including the catalytic site and share similarity with other eukaryotic and bacterial multisubunit RNA polymerases. The remainder of the complex is composed of smaller subunits (generally ten or more), some of which are also found in RNA polymerase I and others of which are also found in RNA polymerases I and II. Although the core is competent to mediate ribonucleic acid synthesis, it requires additional factors to select the appropriate template.

Identifier: GO:0005666
Synonyms: DNA-directed RNA polymerase III complex
Parent terms: is a DNA-directed RNA polymerase complex; is a nuclear protein-containing complex
Aspect: cellular component
Evidence codes: IEA electronic annotation

Genes annotated directly (1):
- RPC53 (DNA-directed RNA polymerase III subunit): part of, IEA
